Organism: Homo sapiens
Source: Probes & Drugs

Targets (16):
- CCNA2 (cyclin A2): biochemical pActivity 6.45
- CCNB1 (cyclin B1): cellular pActivity 5.77
- CCND1 (cyclin D1): cellular pActivity 4.69
- CCNE1 (cyclin E1): biochemical pActivity 7.01; cellular pActivity 6.71
- CCNH (cyclin H): cellular pActivity 6.2
- CCNT1 (cyclin T1): cellular pActivity 5.47
- CDK1 (cyclin dependent kinase 1): cellular pActivity 5.77
- CDK2 (cyclin dependent kinase 2): biochemical pActivity 7.01; cellular pActivity 6.71
- CDK4 (cyclin dependent kinase 4): cellular pActivity 4.69
- CDK5 (cyclin dependent kinase 5): biochemical pActivity 7.19
- CDK5R1 (cyclin dependent kinase 5 regulatory subunit 1): cellular pActivity 6.34
- CDK7 (cyclin dependent kinase 7): cellular pActivity 6.2
- CDK9 (cyclin dependent kinase 9): cellular pActivity 5.47
- FTL (ferritin light chain): biochemical pActivity 4.55
- MNAT1 (MNAT1 component of CDK activating kinase): cellular pActivity 6.2
- SMN1 (survival of motor neuron 1, telomeric): biochemical pActivity 4.75

Compound: CAY10554
